Organism: Homo sapiens
Source: ChEA3 tissue library, ovary
Content: genes co-expressed with the factor in samples of this tissue

Co-expressed genes (300):
LILRA1, HSFY2, INSL6, USP17L19, EFCAB10, CTD-2318O12.1, AC108059.4, MGAT4EP, KRT8P3, ST8SIA5, PMCHL1, RPS27P29, OR4A11P, AC002075.4, RP11-609L23.2, RPL12P21, SLC19A4P, RPLP2P1, RP11-419M24.1, RPL23AP80, CTA-326K9.1, ZNF536, SETP7, RP11-679I18.4, RP11-158D2.1,
FDPSP4, CD8B2, RP11-262M14.2, AC007064.22, GSTT4, CLNS1AP1, UBE2L4, ADAM29, RPS7P12, MIX23P5, RP11-646E18.3, SFR1P1, RP1-308E4.1, TAF9BP2, CICP2, RP11-336N8.2, RP11-252I14.1, AC002310.10, RAD1P1, DNAJC19P8, EBAG9P1, HSPE1P27, RP11-179A10.2, SAP18P2, AC005086.2,
VN2R3P, RP11-34P13.16, NPB, AC093106.6, CDCA4P1, RGS6, HNRNPA3P1, RP11-417N10.5, RP11-341D18.5, OR4N1P, RP5-849H19.2, RP11-393I2.2, RP11-87O11.1, RALGPS2, RP11-123N4.4, SETP1, RP5-961K14.2, OR2V1, RP11-534L20.4, RPL29P12, RPS3AP12, TRBV5-6, RP11-255B23.1, SERPINB13, CTD-2049O17.1,
YPEL2, RP11-397J20.1, CBX5P1, SLAMF9, RP5-994D16.11, RPS27P23, RP11-30L15.4, NOP56P3, XKR3, KRTAP5-4, RP11-12A20.4, ZAR1L, RP11-6B6.3, RP11-430C1.2, STOML1, RPL7P10, HNRNPDLP2, PNRC2P1, UNC93B6, ATOH7, SLC39A12, YJEFN3, OR5P4P, DRC7, ACRBP,
UCN2, OGFOD1P1, FAM91A3P, VDAC1P8, RP13-177J6.4, RP11-173G21.1, TBX5, CTRL, SEPTIN10P1, KIN, SUPT3H, KRT17P3, SLC4A9, PDCL3P5, RP11-305B6.1, MSC, KRT18P27, RP1-140K8.2, RNF212B, SIRAL2, CTD-2122P11.1, RP11-313I2.5, RAB6C, FRA10AC1, HMGB1P8,
TMEM163, CTD-2535L24.2, ZSCAN5DP, SVOP, LINC02898, AICDA, TPM3P7, RP11-193H5.8, HSPA8P7, KLHDC1, RPL14P3, ARSF, GPR141, RP11-567O18.1, TYR, NCAPH, IGHVII-53-1, SLAMF7, RP11-701P16.3, RBMXP4, MAP1LC3B2, COLEC10, PRICKLE2, CTD-2501B8.5, GAD1,
RP11-22C8.1, RP11-9L18.2, OR2S2, CRIPTO, LLPAC-136A2.1, RPL7L1P11, GHC-1077H7.2, RBM22P7, AC003045.1, RPS7P11, CIR1P1, NMNAT1, RP11-362F19.2, AC024082.3, RPL19P1, OR8B9P, RP11-388G3.1, PLA2G12AP2, ELOCP3, OR2AG2, RP11-747H12.3, ATP5MGP2, MTND4P21, RP11-443I9.1, RP11-266I3.8,
AC000095.9, RP11-97F8.1, DRAXINP1, RPL34P27, RP11-1100L3.4, RBM22P6, MTATP6P17, UBE2V1P9, MTND1P3, RP11-521C20.1, SLC2A7, MTCYBP24, MYF5, OSBPL9P4, SRSF10P1, CRYBA4, IL27, LETM1P2, JRKL, OR52A1, RPS3AP14, RP11-379B18.1, RP1-315G1.1, RPL7P25, RP11-478C6.1,
SMARCE1P3, SLN, RPL7L1P12, CTD-2290C23.1, TATDN2P1, PSMD10P2, RP11-491H9.3, ADH7, USP12PY, RP11-115P21.1, CCT7P1, SLC22A9, PSG10P, OLA1P2, DMRTC1, ATCAY, RP11-20I20.1, RP11-164H5.1, AC006987.6, PDE8A, L1TD1, ZSCAN16, UBE2MP1, RP11-819M15.1, AC009065.1,
SBF1P1, CTC-458A3.1, RP11-768G7.1, RBMS2P1, INPP5B, CSH2, SPACA7, RP11-14I17.1, RP11-159H20.3, FKBP4P6, MTND2P5, AC087163.2, CDH10, NPHS1, C20orf173, EFCC1, RIN1, PCDHB9, RP11-613H2.2, AC007279.2, MAGEB18, SULT1C5P, STARD5, ZNF20, INO80C,
RP11-339B9.1, RP11-403D15.1, RP1-296G17.3, EXD1, SDAD1P1, AC093724.2, ZNF843, KPNA7, MYO5BP2, MKRN9P, FUT1, TBC1D28, DDX6P2, PTGES3P3, IP6K2, RPL21P135, UBE2F-SCLY, FAM181B, MORN4, RPS9P1, TRGC1, LHX3, HNRNPA1P6, C1orf35, PLK4,
ARHGEF19, TREX2, DPY19L2P4, CCNHP1, NF1P4, PJVK, AC015688.3, FOXP2, RNASEH2A, MYL7, CTD-2090I13.3, RP11-472B18.1, RP11-820K3.3, KIF2B, PMS2P5, SULT1E1, SIX2, CCR6, SPTB, RP11-1021N1.1, IGKV3-7, CA6, MTATP8P2, ARRDC5, ZDHHC22

Transcription factor: ZNF215 (zinc finger protein 215)
